Gene list: RCHACV
Species: Homo sapiens
Database: Harmonizome dataset CCLE Cell Line Gene Expression Profiles
Set type: cell line
Association: gene-cell line associations by differential expression of gene across cell lines
Measurement: gene expression by microarray

High expression (476):
KCNA6, TRAV27, TASL, EPHA3, DNTT, CREBBP, EDEM1, DRAXIN, RBM12, SRSF1, TTPA, WAPL, AFF2, CBFB, SRSF3, MAP3K1, QRSL1, PHACTR3, ZFX, HNRNPH1, ZIK1, DIPK1C, FAM110D, UBE2I, EBF1,
FLI1, ZCCHC7, YLPM1, ARFGEF1, RCC2, WNT16, LINC02909, LRRC3B, CHST6, RAG2, NIPSNAP3B, RBM15B, HNRNPK, FUBP1, AMOT, MT1X, OR8B2, HNRNPF, SCCPDH, FBXW7, RB1, LDLRAD4, SFPQ, CCDC42, SP1,
SORBS1, KDM2B, ZNF608, MTCL1, DCHS2, RORB, GZMK, NRG3, H4C6, C4orf46, MCM4, GLT1D1, MYT1L, BCL11A, RBBP5, CSTF2T, TOP2B, TLE4, PARP1, LOC286367, PRKX, IFNA8, HMGB1, DNMT3A, CCNJ,
DHX15, CLEC14A, MAX, IL7R, NUDT21, NRIP1, TRAF3IP2, MEX3C, CTDSPL2, MAT2B, RAG1, SH2D4B, RFWD3, CCDC81, HECW1, HNRNPDL, LEF1, CMTM2, MEF2C, PIK3CG, C3orf38, KCNJ12, SNIP1, SRGAP2, ADGRE3,
APBB1IP, RTF1, HPS4, NCOA5, GLRX5, DTL, CPA6, CNOT8, ABHD17B, DYRK3, HOOK3, SET, CHST15, IL12RB2, MRPL44, GDI2, HMHB1, INSC, IRF2BP2, GABPB1, MIER3, NEIL2, ZNF549, FGF9, ZEB2,
PSMA6, GATM, CPSF6, PIK3AP1, TRIM5, PAIP2, ZBED4, TMEM131L, CYP7A1, PPP3CC, MCM10, SYNE3, APBA1, TFIP11, CCDC117, BEND4, HNRNPA0, TSIX, MGC12916, GZMA, STK39, MTMR4, PBX1, XPO7, SNTA1,
PRDX1, ELF1, TMPO, PDCL, ARL9, PRKDC, SCAF8, CASP2, HNRNPCL1, INSR, CREB1, RSBN1, MED28, ZNF423, CCDC158, CARHSP1, UBTD2, MDGA2, ARHGAP19, LOC100505549, YPEL1, R3HDM1, H4C4, UBASH3B, GMFG,
EIF4EBP2, ZNF22, ERG, CTBP1-DT, MCPH1, POLE3, PTCH1, IRX1, LRRC4, SPAST, VPREB1, LINC00163, ANKS1B, SNN, GP5, ZBTB14, TEX13B, ZHX2, IRAG2, SLC26A9, ZC3H4, PIK3CD, VANGL2, POLR2D, PDE6D,
ATP1A2, BLK, OR2M4, RBM3, NCOA2, PBRM1, KCNA5, PRKCZ, ZNF814, ZNF398, TICRR, SMARCD2, ARMC1, RIC1, ST8SIA4, FAIM, ADNP, QRICH1, XRCC5, LONRF3, SPAG6, RCBTB1, TERT, FMNL2, NNT,
RIOX1, HSF5, TEC, ZNF670, ZNF143, LOC283038, ZNF548, SLC8A1, BLNK, NYNRIN, TTI2, CENPH, PLEKHG4B, NKAIN4, ASB12, RBM15, H2BC14, CEACAM21, EMB, TCF20, PDCD7, OTOR, MAGEL2, LOC100130458, INTS9,
BAHD1, BEND3, H3C3, NRF1, H3C7, C16orf54, ZNF709, ATP2B2, C12orf57, CARNMT1, CTBP1, LONRF1, C2orf80, E2F2, TRAJ41, WDR76, IDH2, SMARCC1, EFCAB5, GINS3, GJA4, ORC1, MED30, SP4, CTCF,
UBR5, MS4A12, HNRNPM, NINL, TRAC, COP1, LMNB1, DCAF12, ITGA4, HNRNPL, HNRNPD, PTGER2, SCARF1, PPP2R1B, HS3ST3B1, SHOC2, OR11A1, FBXO5, MSL2, SKP2, H2BC3, EWSR1, SLC7A3, GPX7, PNRC2,
EIPR1, VWCE, CSMD1, SPZ1, ALYREF, MSI2, MT1G, AGO4, USP13, DECR1, TUBA1B, SNX22, VAV3, XKR4, AP4E1, PUM2, TGS1, ACLY, MAD2L2, TTC9C, POGK, CIAO3, LINC02693, SRSF2, FIRRM,
DEPDC1B, SETD1B, SEPHS1, KCNQ5, HAR1A, TMEM121, PAPOLG, NKAPD1, TCERG1L, RCOR1, GDF11, NUDT11, TET3, RMI1, SIN3A, ZNF764, OR2J3, ZBTB10, CELF2, SCN11A, TIA1, KRTAP1-3, APOL3, SLAIN1, JADE3,
RPA1, CCNF, ZNF669, ZBTB33, BUB3, LINC00487, MMP11, POLA1, CAMK2D, CCAR2, ARIH1, CCNY, NUSAP1, GYPE, ZNF345, NLRP3, ABHD15, NOG, MFHAS1, SDE2, RNASEL, ZBTB3, NELL1, RMND5A, CCSAP,
TSLIG3B, SIAH1, LOC441179, MDM2, LIN54, PCLAF, CDK2, ZNF788P, DHX9, ARID1B, STIM2, INTS7, PHLPP1, YTHDF3, TAF8, MS4A4A, MEX3B, RASL12, ASIC2, TBC1D4, C5orf47, PA2G4, GJC1, UBE3A, G3BP2,
LOC100505784, PKDCC, H4C5, PPP4R3B, KDM3B, NPY, ZC4H2, NIN, HEYL, ZNF85, SLFN11, MAML3, OR2W1, ILF2, CNOT7, GSPT1, INTS8, FEN1, OPALIN, PINX1, APEX1, ZNF70, ELOVL5, ZSCAN2, OBP2B,
TRA2A, NFYA, TBX21, STK38, CDCA7L, KAT6A, TMSB15A, URB2, BAG5, PPBPP2, MARCHF7, LOC100130856, NID2, SGO1, KBTBD11, PARP16, MATR3, GABPA, LILRB2, MS4A15, SPIN1, ODF4, MYBPH, NCBP1, OFD1,
ELOVL2, RNF138, TCL1A, ZSCAN29, ZNF254, LOC100131655, KRTAP9-3, RTKN2, CERK, SLAMF1, NASP, HNRNPU, AUTS2, SMAD1, LOC400654, IGLL1, ZNF792, DFFB, CCND3, LIMD1, ZFTA, COMMD3, RAP2B, FH, RNF175,
USP34

Low expression (426):
SYP, SPAG8, LOC100505711, TTC28-AS1, NXPH4, CCL27, CCR4, GOLGA1, TREM1, IL18BP, MUC2, DDAH1, STX1A, PICK1, NPBWR1, CTTN, MAGIX, SYT8, C22orf46P, GTF3C3, TRMT5, POMT2, IL13, SNPH, MAN1B1,
CA4, POLL, UBLCP1, TPCN1, TAL2, SOCS3, IL1RAPL1, MINK1, TLE3, PHKG1, SEC11A, ORC3, LINC00161, LOC81691, PIGG, DHCR24, MESP2, TADA3, FIBCD1, TNNC2, TM4SF5, CD180, ZFYVE28, EMILIN3, B4GALNT3,
UBD, VPS25, LY6G6E, C1orf53, JOSD2, EDN2, GNB3, PLD3, KCNQ1, SLC35A4, NLRP4, RNF167, SLC38A3, DMWD, PLEKHN1, PCDHGA10, FOXJ1, POU4F3, CBX8, MTIF2, NCDN, S100A9, SLC33A2, TCF7, SPATA20,
SYS1, SCAF1, LAMP2, PCDHB12, KCNIP3, C17orf58, ASB10, DIRC1, SMIM29, HOXA11-AS, PEX11G, EXD2, LOC100128653, MOCS2, SLC45A2, PRB1, RCAN3, CACNG8, RFX1, PLEKHF2, NBEAL1, RAPSN, METTL25B, C1orf122, GOLGB1,
PHLDB1, SLC75A1, IL23R, FLACC1, H1-7, LMNA, SMYD5, FBXO2, DSPP, TGM3, PTMS, CD276, PYY2, ANTKMT, ZNF449, PRDM5, ECE1, RNASE1, KATNIP, LOC100505592, PIGT, CHRDL2, EXOSC4, PLK5, VWA5B2,
ADRM1, ATG9A, TMEM63B, CAMK2N2, BIN2, GJD4, UNC50, PDXK, SLC38A6, LRRC61, LCN12, ERGIC3, PYY, RARA, CTSL, TMEM120A, HOXA13, SERPINA6, IGF2BP2, MORN4, FITM1, YIF1A, MAP3K10, ERGIC2, KLHL10,
KRT14, DCLRE1A, CCDC40, GMPPA, ERC2, SURF1, B4GALNT4, PTGER1, KCNV2, HSF4, ROPN1L, IL6, FDX2, MLF2, BPIFB2, FICD, MTX3, WARS1, WDR35, NCOR1, SLC66A1, USHBP1, SIAH3, NEUROG3, TNFRSF25,
CLDN12, CRTC1, TMUB2, STK36, SPEG, CLEC3B, ARHGEF17, PDE4C, MCHR2, TTC38, KLHDC8A, ALX4, GARIN5A, HEATR6, NTN3, NPPB, YIPF3, MAP3K13, CKMT2, TMBIM4, TP73, ANAPC13, PTPRU, LHFPL4, PIP4K2C,
PNPLA2, FHIP1B, UBALD1, CTRC, SAMHD1, ATP6V0A1, ATP13A2, RIBC1, LUZP4, PRR14, SH3BP5, NOXA1, ZFYVE19, INSM2, SMAD6, ID1, UBXN11, BAIAP2, MPL, SLCO2A1, GOLGA2, LINC00467, PRKAR1B, METTL27, COQ6,
PEX11A, BMPER, CHPF, C10orf67, IL22RA1, GJB1, CDK5R2, RTN2, PFKFB2, SHB, BPIFA1, RYK, SPTB, CARMIL3, AGT, SLC17A4, AGAP3, KIAA0319L, SMUG1, CYSRT1, SCRN1, CYP4F2, CYP2A6, GATA2, TRBV7-3,
SLC6A19, GGACT, GPR27, LOC400548, ACBD3, RTL5, NDFIP2, MIER2, PRODH, SRRM5, YIF1B, DEFB123, CPLX3, TBC1D16, LMF2, SLC30A2, CUL7, CNN2, POMGNT1, FOXB1, NR2F1, PAK4, TM9SF1, CHIA, GALNT8,
FAAP20, GDF5, OTUD7B, CD1B, IL36RN, TMEM95, PGM3, ADAMTSL5, PSMG3, VGLL1, CPTP, HYAL4, C2orf81, CLPTM1, LOC100289495, KCNV1, HSD3B7, PDIA5, MC1R, TSACC, EXT1, KCTD21, RNF121, RWDD2B, ZNF295-AS1,
YIPF2, MORN2, CNIH2, DAGLA, BCAR1, TMEM9B, SKAP2, RARS2, PGAP6, TMEM128, STUM, SLC26A10P, RASGRP4, LINC00589, PECR, TNFRSF12A, EPN2, SAXO5, SLC5A12, DRC5, TXNRD3, SLC11A2, FAM178B, MAGI1-IT1, SLC25A48,
AUP1, TTLL6, ACBD4, SYT2, FAM177A1, SLC39A13, BASP1-AS1, PINK1, CDHR2, ZNF683, ANKRD52, PIGH, MRS2, LOC375196, TMTC3, PDLIM5, GRN, NDOR1, NECAB3, SGSH, TYW2, BHLHE40, GAPDHS, TMEM214, WDR62,
SYAP1, TPI1, DLX1, NR0B1, PGLYRP4, GLMP, EMID1, CDC42BPB, MANBAL, OLFML2A, ISCU, FAM221B, UQCC2, KRTAP4-2, PCDHB7, ZSCAN9, LACTB2, SLC15A1, PI4K2A, DPCD, LRRC3, TMED1, CATSPER1, LOC643201, PTPN23,
LINC00523, RHBDD3, FAM3A, SNTG1, FOXL1, SLAMF7, DENND2B, UPP1, SLC26A11, ZNF503, CCNO, SDSL, PTPA, ZFAND2A, TEK, STUB1, THBS2, PLEC, KIAA0513, SCAMP4, GBA2, STK16, COPS7A, AKT1S1, SH3GL1,
MINPP1, PNPLA6, TES, KLHL40, MRPL33, LRRC10B, SDF4, FASTK, CNGB1, ILK, CFP, CHLSN, FNDC7, KIFC2, SDC3, MICOS13, SIL1, SLC34A3, RUSF1, PGAP3, MXD1, TMEM161B, FNBP1, APC2, SASH1,
CFAP47
